vesicle organization
Danio rerio, Gene Ontology annotations

A process that is carried out at the cellular level which results in the assembly, arrangement of constituent parts, or disassembly of a vesicle.

Identifier: GO:0016050
Synonyms: vesicle organisation
Parent terms: is a organelle organization
Child terms with annotated genes: phagolysosome assembly (4); vesicle budding from membrane (24); vesicle coat assembly (3); vesicle fusion (29); endosome organization (14); synaptic vesicle maturation (5); secretory granule organization (6); pigment granule organization (8)
Aspect: biological process
Evidence codes: IBA biological aspect of ancestor; IEA electronic annotation; ISS sequence or structural similarity

Genes annotated directly (2):
- als2a (alsin Rho guanine nucleotide exchange factor ALS2 a): acts upstream of or within, ISS
- zgc:63863 (zgc:63863): involved in, IEA

Genes annotated directly: involved in, IBA (5):
- sort1b (sortilin 1b)
- snx10a (sorting nexin 10a)
- sort1a (sortilin 1a)
- snx10b (sorting nexin 10b)
- snx11 (sorting nexin 11)

Further genes annotated to more specific terms (86):
agfg1a, agfg1b, aktip, arfgap2, arfgef2, arl8ba, atp6ap1b, atp6v0a1a, atp6v0d1, atp6v1g1, atp6v1h, bet1, ccdc136b, chmp4ba, chmp4bb, chmp5b, chmp6b, chmp7, clcn3, coro1ca, dnajc13, dnm1b, dtnbp1a, fhip1b, golph3b,
gosr1, gpr143, hook1, hps1, klhl12, mxa, mxb, mxc, mxd, mxe, mxf, mxg, myo1g, pef1, pi4k2a, pi4k2b, picalmb, pikfyve, plekhf2, pmela, rab34b, sec22ba, sec22bb, sec23a, sec23b,
sec24a, sec24d, sec31a, si:ch73-234b20.5, si:dkey-9k7.3, slmapb, snap23.1, snap23.2, snap25a, snap25b, snap29, snap47, spast, srgn, stx17, stx1a, stx5al, syt11a, syt11b, syt7a, tgfbrap1, tmem175, tyr, tyrp1a, vamp5,
vamp7, vps18, vps37ba, vps41, vti1a, washc5, yipf4, yipf5, ykt6, zdhhc2, zdhhc20a
